GO term: G protein-coupled receptor catabolic process
Species: Rattus norvegicus
Database: Gene Ontology annotations
Description: The chemical reactions and pathways resulting in the breakdown of a G protein-coupled receptor.
Identifier: GO:1990172
Synonyms: G-protein coupled receptor catabolic process
Parent terms: is a receptor catabolic process; is a negative regulation of G protein-coupled receptor signaling pathway
Aspect: biological process
Evidence codes: IEA electronic annotation; ISO sequence orthology; ISS sequence or structural similarity

Genes annotated directly (2):
- Gprasp1 (G protein-coupled receptor associated sorting protein 1): acts upstream of or within, ISO | involved in, ISS; ISO
- Becn2 (beclin 2): acts upstream of or within, ISO | involved in, IEA; ISO
